Organism: Mus musculus
Source: Gene Ontology annotations
Aspect: biological process
Evidence codes: IEA electronic annotation

Genes annotated directly (1):
- Tarbp2 (TARBP2, RISC loading complex RNA binding subunit): involved in, IEA

GO term: regulation of siRNA processing
Any process that modulates the frequency, rate or extent of siRNA processing.
Identifier: GO:0070921
Synonyms: regulation of chromatin silencing by small RNA, production of siRNA; regulation of production of siRNA involved in chromatin silencing by small RNA; regulation of production of siRNA involved in RNA interference; regulation of RNA interference, production of siRNA
Parent terms: is a regulation of regulatory ncRNA processing
Regulates: regulates siRNA processing
